# FYPO:0010101

Organism: Schizosaccharomyces pombe
Source: PomBase single-locus phenotype annotations

Genes whose perturbation gives this phenotype (1):
- rtc3 (SBDS family protein Rtc3): rtc3-G100-STOP (partial_amino_acid_deletion, Not assayed or wild type, Co-immunoprecipitation experiment) PMID:42129552

Identifier: FYPO:0010101
